Organism: Homo sapiens
Source: ChEA3, GTEx co-expression library
Content: the 300 genes whose expression follows the factor's most closely across GTEx samples

Co-expressed genes (300):
TRIM23 UBE2V2 NKIRAS1 SMIM13 ARMC1 SMIM8 ANKRD46 AASDHPPT PFN2 GPRASP3 BAG4 WDR7 THAP10 MICU3 UBQLN2 ZNF771 FAM168A TADA1 BMERB1 ALDH5A1 ACTR6 RNF11 DIPK1A CADM2 PRKACB
LINC01963 BRMS1L LRRTM2 C1orf216 CAMTA1 BOLA3-DT TTC7B SLC9B2 MAPK9 SYT11 PJA2 LINC00641 NGRN MTMR9 MBLAC2 ZFR CALM1 MZT1 RGS7 BRINP1 BEND6 TRAPPC6B GRIA2 SLC35B4 AP4S1
GLRB KCNIP4 GPHN PRNP LMBRD2 ZNF25 MOCS2 ZNF470 ANKS1B SNAP25-AS1 AKAP11 ZIM2-AS1 MAGEE1 ASPDH GPM6A NAP1L2 FAM168B SCAMP1 SLC6A1 SEPTIN3 KIF1B ADCY1 LRRC40 ABI2 APBA1
KRT222 PREPL ZC3H12B FRRS1L BTBD8 LGI1 WSB2 TSPAN7 MATR3 PPP3R1 CLIP3 RBSN HDHD2 TMEM14A ATOH7 PPP1R3F ATP9A GRIA3 SGTB MTMR7 MYT1L EID2B LIG4 NLGN1 NAPG
ARHGEF9 ANK2 KIF3C RAP2A LIN52 ATL1 ABAT ARNT2 RAB6A KBTBD6 FRMPD4 CACNG7 RPRD1A CNRIP1 HPCAL4 CNKSR2 ARL6 PPFIA2 CDK5R1 KIAA0408 CDK14 MRFAP1L1 MAPT ADGRB3 OTUD6B-AS1
RIPPLY2 PWAR6 FBXW11 NAPB EID2 DPF1 TSLIG3B TSPYL1 MAP1A MAP2K1 GDAP1 SV2A AMIGO1 TERF2 NALCN SERINC1 CA11 GNAO1 FDX2 MYO5A TTBK1 MOAP1 FAM217B TMEM240 MAGI2
SCN2B SLC4A10 RAB39B KBTBD11 GET1 WASF3 PPP2R2B RUNDC3B KIF5C OCIAD1 NECAB1 DLG4 CEP15 CLVS1 TMEFF1 CELF4 VPS37D TAGLN3 LYSMD2 SOBP DNM1L CGREF1 GNG3 DYNC1I1 LSAMP
ASTN1 FAIM2 GUCY1B1 COA5 SYNJ1 KIAA1549L RIMKLA NAP1L3 LRRTM3 ARL6IP1 C1orf52 ACTR3B GABRG2 CHST10 KIF3A GTF2H5 IDS DLG2 YWHAG DLGAP1 SNPH IGIP CNTN1 TSPYL4 FMN2
OLFM3 SCAMP2 PELI3 PLPPR5 VSTM2B LRRC4B QARS C12orf43 ARL3 CELF5 PACSIN1 DNAJC6 PDZD4 HMGCLL1 VXN PIANP NUDCD3 CTXN2 RAPGEF4-AS1 CEND1 TCEAL7 KLC1 GDAP1L1 AAK1 RAB6B
TPPP HPF1 ZNF285 KCNJ9 B4GALNT1 EFR3B SYN2 PDXP JPH4 FAM171B TM2D3 JAKMIP2 MSANTD4 RBFOX1 RNPEP SNN BRSK1 CHRNB2 PHAX FAM120A2P ZNF582-DT MIR9-2HG PALM2AKAP2 SLC9A6 CHN1
NRG3 ATP2B2 RALYL CORO2B SNTG1 PSIP1 KCNA2 RTN1 CCDC106 GABRB3 CD99L2 AK5 SUMO1 CSRNP3 HACE1 CASKIN1 GABRA2 PPP4R4 NSF SYT3 FOXRED2 SVOP MLLT11 HABP4 SNAP91
CALM3 PNMA6A JPH3 H2AZ2 PTBP1 CPNE6 SERGEF SULT4A1 CDK5 ZNF365 SCOC ADGRB2 RAB3A DCLK2 ADD2 PIGX CDH10 DENND5B LANCL2 ACSL6 ATP6V0E2 REEP2 DNM3 KCTD8 PCDH9

Transcription factor: ZFP1 (ZFP1 zinc finger protein)
